Gene set: Non Small Cell Lung Cancer NSCLC
Species: Homo sapiens
Database: Enrichr library MAGMA Drugs and Diseases
Set type: genes mapped to variants associated with a trait
Resource: https://github.com/nybell/drugsets/tree/main/DATA/GENESETS

Genes (10):
- BRAF (B-Raf proto-oncogene, serine/threonine kinase)
- EGFR (epidermal growth factor receptor)
- EML4 (EMAP like 4)
- ERBB2 (erb-b2 receptor tyrosine kinase 2)
- ERBB3 (erb-b2 receptor tyrosine kinase 3)
- ERBB4 (erb-b2 receptor tyrosine kinase 4)
- KRAS (KRas proto-oncogene, GTPase)
- MET (MET proto-oncogene, receptor tyrosine kinase)
- NRAS (NRAS proto-oncogene, GTPase)
- NRG1 (neuregulin 1)
